CCCCUGC
Homo sapiens, miEAA, miRBase Seed family mature

microRNAs (2):
hsa-miR-6801-3p hsa-miR-6810-3p
